DMS-53
Homo sapiens, Harmonizome dataset COSMIC Cell Line Gene Mutation Profiles

Set type: cell line
Association: gene-cell line associations by mutation of gene in cell line
Measurement: gene mutation by data aggregation

Genes (674):
ABCA13, ABCB8, ABCG5, ACAN, ACOXL, ADAD1, ADAM11, ADAM7, ADAMTSL2, ADAMTSL3, ADCY10, ADGRB2, ADGRB3, ADGRF3, ADGRG2, ADGRL3, ADGRV1, ADRA1B, AFAP1, AFG3L2, AGAP1, AGMO, AHCY, AHI1, AIPL1,
AK8, AKAP9, ALDH1A3, ALMS1, ALX1, AMY2B, ANKRD11, ANKRD20A4P, ANKRD26, ANKRD30B, ANKRD36, ANKRD52, ANKS1B, ANP32CP, AOC3, AP2A1, APAF1, APOB, APOF, AQP7, ARFGEF1, ARHGAP9, ARIH1, ARMC3, ARSF,
ART3, ASTN1, ASTN2, ASXL1, ATG2B, ATL1, ATP2B1, ATP2B4, ATP7B, AXL, B3GNT4, BCL2L13, BCL6, BCL9L, BEX5, BLTP1, BPIFB2, BRAT1, BRSK1, BTNL9, BTRC, C1S, CA6, CACNA1C, CACNA1S,
CAMK1D, CAMTA2, CAPN6, CAPS2, CARD17P, CARM1, CAT, CBLIF, CCDC18, CCDC27, CCDC74A, CCDC86, CCDC88A, CCS, CD163, CD1C, CDH10, CDH16, CDH5, CDH7, CDS1, CEL, CENPE, CEP128, CEP192,
CEP250, CEP68, CHAF1A, CHD6, CHRDL1, CHST15, CIT, CKAP5, CNGB3, CNIH1, CNTLN, CNTN5, CNTNAP1, COCH, COG5, COL17A1, COL19A1, COL4A1, COX7B2, CP, CPEB3, CPS1, CPSF3, CPVL, CRY1,
CRYZ, CSF2RB, CSRNP3, CTNND2, CUL1, CUL3, CWC22, CXCL12, CYB561A3, CYGB, CYP2F1, CYP3A43, CYP4F2, CYTH1, DACT2, DCAF17, DCDC2, DCLK1, DDX43, DENND2C, DERL1, DIP2C, DLC1, DLG2, DLG4,
DLGAP3, DMBT1, DNAH2, DNAH7, DNAH9, DNAJC16, DNASE1L3, DOCK11, DOCK2, DST, DTNA, DTX2, DUSP16, EDARADD, EED, EIF4ENIF1, EML5, ENAH, EP400, ERCC6L, ERLIN1, EXOC6, EYA3, EYS, F5,
FAHD1, FAIM2, FAM110B, FAM133A, FAM234B, FAT3, FAT4, FBN2, FBXO10, FBXO34, FBXO38, FCGBP, FER, FGF21, FGF8, FGGY, FHAD1, FILIP1, FMNL2, FNBP1L, FOLR1, FOSL1, FOXB2, FPR3, FRMPD3,
FURIN, G3BP1, GALNT11, GALNT17, GALNT18, GALNT8, GAPDHS, GBF1, GBP7, GIGYF2, GJA5, GLDC, GLI3, GNPTG, GOLGA1, GPAM, GPATCH2, GPR139, GPR32, GPRC5A, GRIK1, GRM7, GSTA5, GTPBP4, GUCY1A2,
GUCY2F, HCRTR1, HDAC3, HERPUD2, HIPK2, HJV, HK3, HLA-DOA, HMCN1, HNF4G, HOXA5, HOXD4, HPSE2, HRH2, HSPG2, HYAL4, HYDIN, ICE1, IFT122, IFT74, IGF2BP3, IGSF8, IL18BP, IL21, IL22RA2,
IMPDH1, ING4, INO80, INPP5F, IRF8, IRGQ, ISM2, ITGA4, ITGB6, ITPRID2, ITPRIPL1, KANK4, KANSL3, KARS1, KCNA3, KCNH6, KCNJ1, KCNMA1, KCNT2, KDM3B, KDM4C, KDR, KIAA1549, KIF1B, KIF5A,
KIF6, KIR2DL4, KLHL17, KLHL27, KLK2, KLK8, KLRG1, KMT2D, KNL1, KRT14, KRT222, KRT6C, KRT8, KRT8P11, KRTAP29-1, KRTAP4-1, KRTAP4-2, KRTAP5-2, L3MBTL4, LAIR1, LALBA, LAMA1, LAMA2, LAMA3, LIMCH1,
LIPE, LMNTD1, LOXHD1, LRCH2, LRCH4, LRGUK, LRP2BP, LRRC38, LRRC43, LTA4H, MADD, MAN2A1, MARF1, MARK2, MAT2B, MCM3, MCM4, MEF2A, MEFV, MEGF9, MEI1, MELK, MET, MFAP5, MIB2,
MIEF1, MIER3, MIOS, MITD1, MKI67, MLH3, MMS19, MMUT, MOGAT2, MORN1, MOS, MPHOSPH9, MROH7, MRPL55, MRPS27, MRPS35, MRTFB, MTF1, MUC16, MUC2, MUC5AC, MUC5B, MUC6, MYB, MYF5,
MYH2, MYH9, MYO3B, MYO7B, NAPG, NAV3, NCOA1, NDST3, NEB, NEDD4L, NELFE, NFATC1, NFE2L3, NFXL1, NIFK, NLRP5, NOP14, NOX4, NPAS1, NPAT, NR1H4, NR5A2, NSD1, NTRK2, NUP98,
OIT3, OLR1, OR11L1, OR13A1, OR14I1, OR1S2, OR2A25, OR2A7, OR2V1, OR51T1, OR5L1, OR5T2, OR6C4, ORC3, OTOG, OTOP2, P2RY6, PACS1, PALS1, PARP1, PARP10, PARP12, PARP4, PCDHA8, PCDHB3,
PCDHB5, PCDHB6, PCDHGC5, PCIF1, PCLO, PDE3A, PDHA2, PF4, PFKM, PGLYRP2, PGM2, PHKB, PHTF2, PIAS1, PIEZO1, PIEZO2, PIGG, PIGS, PKD1L1, PKD1L3, PLA2G1B, PLAA, PLCL2, PLD3, PLIN4,
PLPP7, PLPPR5, PLVAP, PMS2, PNLIPRP1, PNRC1, POFUT3, POLA1, POLR3B, POLRMT, POPDC1, POTEC, POTED, PPFIA1, PPFIA2, PPM1F, PPP1R26, PPP2R2B, PPP4R1, PRAMEF11, PRB1, PRDM13, PREPL, PREX2, PRICKLE3,
PRIMPOL, PRKDC, PRMT1, PRP4K, PRSS2, PSMG1, PTCHD3, PTPRB, PTPRD, PTPRT, PTTG1, PUF60, PXDNL, PYY, QPCTL, QRSL1, RAD1, RAD21, RALGAPA2, RASA2, RASGRP1, RB1CC1, RBL2, REG3G, RELN,
RETSAT, REV3L, RIC1, RINT1, RLF, RNF10, RNF169, ROCK1, RPL28, RPL35, RPL9, RPP40, RPS6KA1, RSPH4A, RTN3, RUBCN, RUBCNL, RUNDC3B, RYR3, SACK1C, SART3, SCAND3, SCAPER, SCG3, SCGB2B2,
SCN10A, SCN8A, SCN9A, SEC14L1, SEC16A, SEC23IP, SEPHS1, SERPINB3, SERPINB8, SERPINC1, SF3B3, SFXN2, SGIP1, SGPP2, SHC3, SHKBP1, SHROOM4, SIK3, SKIC3, SLC11A2, SLC13A4, SLC22A13, SLC22A24, SLC2A1, SLC2A13,
SLC38A10, SLC44A5, SLC4A4, SLC66A1, SLC6A9, SLC9A4, SLC9B1, SLC9C2, SLIT3, SLX4, SMARCA4, SMC1B, SMC4, SNTG1, SNX14, SNX19, SORBS1, SORCS3, SPAG9, SPATA20, SPATA31A6, SPATA7, SPDYE4, SPG11, SRRM2,
SRSF7, STAG2, STARD13, STK11, STK31, SUMO4, SYMPK, SYNE1, SYNPO2L, SYT10, TAF1L, TBC1D9B, TCERG1, TENM2, TET1, TET2, TEX2, TFAP4, THNSL2, THSD7A, TIGD7, TIMCC, TJP1, TLL1, TLR4,
TMC3, TMEM171, TMEM215, TMEM67, TMEM87B, TMEM95, TMPRSS6, TMTC1, TNFAIP3, TNNT1, TP53, TP53BP1, TP53RK, TP53TG1, TPP2, TRAF1, TRAF3, TRAK2, TRAPPC12, TRIM29, TRIM3, TRIM47, TRIM66, TRPC7, TRPV5,
TSHZ1, TSPEAR, TTC29, TTC3, TTI1, TTN, TULP1, TXNDC15, UBR4, UBXN2B, UGT2A3, UNC79, UNC80, UPRT, USH2A, USP15, USP29, USP39, USP54, VGLL4, VKORC1L1, VPS13D, VTN, WAC, WDFY3,
WDR7, WDR87, WDR91, WDR93, WNK3, WNT5B, XIRP2, XPNPEP3, ZBTB21, ZCCHC7, ZCCHC8, ZCRB1, ZEB1, ZER1, ZFHX4, ZFYVE9, ZKSCAN2, ZNF114, ZNF148, ZNF2, ZNF202, ZNF211, ZNF225, ZNF234, ZNF284,
ZNF30, ZNF320, ZNF350, ZNF382, ZNF45, ZNF480, ZNF492, ZNF518B, ZNF526, ZNF536, ZNF582, ZNF585A, ZNF592, ZNF608, ZNF732, ZNF749, ZNF768, ZNF780B, ZNF786, ZNF813, ZNF827, ZNF836, ZNF85, ZSCAN5DP
